regulation of mitochondrial mRNA stability
Rattus norvegicus, Gene Ontology annotations

Any process that modulates the propensity of mitochondrial mRNA molecules to degradation. Includes processes that both stabilize and destabilize mitochondrial mRNAs.

Identifier: GO:0044528
Parent terms: is a regulation of mRNA stability
Aspect: biological process
Evidence codes: IBA biological aspect of ancestor; IEA electronic annotation; ISO sequence orthology; ISS sequence or structural similarity

Genes annotated directly (7):
- Fastk (Fas-activated serine/threonine kinase): involved in, IEA
- Fastkd1 (FAST kinase domains 1): involved in, IEA; IBA; ISO
- Fastkd2 (FAST kinase domains 2): involved in, IEA; IBA
- Fastkd3 (FAST kinase domains 3): involved in, IEA; ISS; IBA; ISO
- Fastkd5 (FAST kinase domains 5): involved in, IEA
- Pde12 (phosphodiesterase 12): involved in, ISO
- Tbrg4 (transforming growth factor beta regulator 4): involved in, IEA; ISS; IBA; ISO
